# BIOCARTA_IL3_PATHWAY

Organism: Homo sapiens
Source: MSigDB C2, Enrichment Map gene sets

Genes (13):
CSF2RB, FOS, GRB2, HRAS, IL3, IL3RA, MAP2K1, MAPK3, PTPN6, RAF1, SHC1, SOS1, STAT5B
